Organism: Homo sapiens
Source: Harmonizome dataset GeneRIF Biological Term Annotations
Set type: biological term
Association: gene-biological term associations from literature-supported statements describing functions of genes
Measurement: association by literature curation

Genes (56):
- USP26 (ubiquitin specific peptidase 26)
- INHA (inhibin subunit alpha)
- DAZ2 (deleted in azoospermia 2)
- MSMB (microseminoprotein beta)
- TSSK6 (testis specific serine kinase 6)
- VEGFA (vascular endothelial growth factor A)
- CLDN11 (claudin 11)
- MLH3 (mutL homolog 3)
- NLRP14 (NLR family pyrin domain containing 14)
- DMRT1 (doublesex and mab-3 related transcription factor 1)
- CST8 (cystatin 8)
- NR0B1 (nuclear receptor subfamily 0 group B member 1)
- TGFB1 (transforming growth factor beta 1)
- TAF7L (TATA-box binding protein associated factor 7 like)
- KRT18 (keratin 18)
- STRA8 (stimulated by retinoic acid 8)
- FSHR (follicle stimulating hormone receptor)
- DAZ1 (deleted in azoospermia 1)
- INHBB (inhibin subunit beta B)
- ESR2 (estrogen receptor 2)
- BIRC5 (baculoviral IAP repeat containing 5)
- DNMT3B (DNA methyltransferase 3 beta)
- FKBP6 (FKBP prolyl isomerase family member 6 (inactive))
- CCNB2 (cyclin B2)
- CCNB1 (cyclin B1)
- CALB2 (calbindin 2)
- RXFP2 (relaxin family peptide receptor 2)
- AR (androgen receptor)
- YBX2 (Y-box binding protein 2)
- H19 (H19 imprinted maternally expressed transcript)
- RAP1A (RAP1A, member of RAS oncogene family)
- PRM1 (protamine 1)
- CDC25A (cell division cycle 25A)
- NR5A1 (nuclear receptor subfamily 5 group A member 1)
- TP53 (tumor protein p53)
- NEWENTRY
- PIWIL1 (piwi like RNA-mediated gene silencing 1)
- CCNA1 (cyclin A1)
- PTGDS (prostaglandin D2 synthase)
- TEX15 (testis expressed 15, meiosis and synapsis associated)
- AZF1
- BOLL (boule RNA binding protein)
- H2AX (H2A.X variant histone)
- BPY2 (basic charge Y-linked 2)
- PRM2 (protamine 2)
- TSPY1 (testis specific protein Y-linked 1)
- FSHB (follicle stimulating hormone subunit beta)
- LAMB2 (laminin subunit beta 2)
- CADM1 (cell adhesion molecule 1)
- INHBA (inhibin subunit beta A)
- CRISP2 (cysteine rich secretory protein 2)
- INSL3 (insulin like 3)
- GNA12 (G protein subunit alpha 12)
- KITLG (KIT ligand)
- TERT (telomerase reverse transcriptase)
- DAZL (deleted in azoospermia like)

Gene list: spermatogenic
